Organism: Nakaseomyces glabratus CBS 138
Source: Gene Ontology annotations
Aspect: molecular function
Evidence codes: IEA electronic annotation

Genes annotated directly (1):
- CAGL0K09614g: enables, IEA

Further genes annotated to more specific terms (9):
ADA2 ADA3 CAGL0D05786g CAGL0E04444g CAGL0H08547g CAGL0J03696g CAGL0L09042g GCN5 SGF73

GO term: N-acetyltransferase activity
Catalysis of the transfer of an acetyl group to a nitrogen atom on the acceptor molecule.
Identifier: GO:0008080
Parent terms: is a acetyltransferase activity
Child terms with annotated genes: protein N-acetyltransferase activity (9)
